Epstein-barr virus strain ag876: curated Gene Ontology annotations
Source: UniProt-GOA
Evidence codes: EXP inferred from experiment; IDA direct assay; IPI physical interaction; ISS sequence or structural similarity

host cell Golgi apparatus (cellular component, GO:0044177)
- BSRF1 (Tegument protein UL51 homolog): located in, ISS

host cell cytoplasm (cellular component, GO:0030430)
- BLRF2 (Tegument protein BLRF2): located in, EXP PMID:26320998
- BMLF1 (mRNA export factor ICP27 homolog): located in, ISS
- BSRF1: located in, ISS

host cell endosome (cellular component, GO:0044174)
- BRRF2 (Tegument protein BRRF2): located in, ISS PMID:28197146

host cell membrane (cellular component, GO:0033644)
- BHRF1 (Apoptosis regulator BHRF1): located in, ISS

host cell mitochondrion (cellular component, GO:0033650)
- BHRF1: located in, ISS

host cell nuclear matrix (cellular component, GO:0044204)
- EBNA6 (Epstein-Barr nuclear antigen 6): located in, ISS
- EBNA3 (Epstein-Barr nuclear antigen 3): located in, ISS

host cell nucleus (cellular component, GO:0042025)
- BVRF2/BdRF1 (Capsid scaffolding protein): located in, ISS
- BKRF4 (Tegument protein BKRF4): located in, ISS
- BZLF1 (Lytic switch protein BZLF1): located in, ISS
- EBNA6: located in, ISS
- BRLF1 (Replication and transcription activator): located in, ISS
- BGLF4 (Serine/threonine-protein kinase BGLF4): located in, ISS
- BNRF1 (Major tegument protein): located in, EXP PMID:27581705
- BMLF1: located in, ISS
- EBNA1 (Epstein-Barr nuclear antigen 1): located in, ISS

viral tegument (cellular component, GO:0019033)
- BKRF4: located in, ISS
- BLRF2: located in, ISS
- BRLF1: located in, ISS
- BGLF4: located in, ISS
- BNRF1: located in, ISS
- BRRF2: located in, ISS PMID:41073405
- DBP (Major DNA-binding protein): located in, ISS

identical protein binding (molecular function, GO:0042802)
- BLRF2: enables, IPI with UniProtKB:P0C717 PMID:19730696

protein binding (molecular function, GO:0005515)
- BVRF2/BdRF1: enables, IPI with UniProtKB:P0CK58 PMID:17446270
- BLRF2: enables, IPI with UniProtKB:K9USF9 PMID:19730696
- MCP (Major capsid protein): enables, IPI with UniProtKB:P14348 PMID:19730696
- BTRF1 (Uncharacterized protein BTRF1): enables, IPI with UniProtKB:P03219 PMID:19730696

nuclear capsid assembly (biological process, GO:0039708)
- BVRF2/BdRF1: involved in, IDA PMID:19158247

positive regulation of cell division (biological process, GO:0051781)
- BARF1 (Secreted protein BARF1): involved in, IDA PMID:23458996

symbiont-mediated suppression of host cGAS-STING signal transduction (biological process, GO:0141074)
- BRRF2: involved in, ISS PMID:41073405

viral budding from Golgi membrane (biological process, GO:0046760)
- BBLF1 (Cytoplasmic envelopment protein 3): involved in, IDA PMID:22740416
